Set: Ethanolamine
Species: Homo sapiens
Database: Harmonizome dataset HMDB Metabolites of Enzymes
Link: http://www.hmdb.ca/metabolites/HMDB00149
Set type: metabolite
Association: protein-metabolite associations by manual literature curation
Measurement: association by literature curation

Genes (16):
- PTDSS2 (phosphatidylserine synthase 2)
- ETNK1 (ethanolamine kinase 1)
- PTDSS1 (phosphatidylserine synthase 1)
- CHKA (choline kinase alpha)
- PLD2 (phospholipase D2)
- PHOSPHO1 (phosphoethanolamine/phosphocholine phosphatase 1)
- PLD1 (phospholipase D1)
- PLD4 (phospholipase D family member 4)
- CHKB (choline kinase beta)
- FAAH (fatty acid amide hydrolase)
- ETNK2 (ethanolamine kinase 2)
- GDE1 (glycerophosphodiester phosphodiesterase 1)
- ANXA3 (annexin A3)
- PLD3 (phospholipase D family member 3)
- FAAH2 (fatty acid amide hydrolase 2)
- ENPP2 (ectonucleotide pyrophosphatase/phosphodiesterase 2)
